# intellectual developmental disorder with microcephaly and with or without ocular malformations or hypogonadotropic hypogonadism

Organism: Homo sapiens
Source: GenCC gene-disease validity submissions

Genes (1):
- SOX11 (SRY-box transcription factor 11): definitive (autosomal dominant, Ambry Genetics); strong (autosomal dominant, Labcorp Genetics (formerly Invitae)) PMID:24886874 PMID:26543203; strong (autosomal dominant, PanelApp Australia) PMID:24886874 PMID:29459093; definitive (autosomal dominant, G2P) PMID:24886874 PMID:26543203

Identifier: MONDO:0014376
